Organism: Schizosaccharomyces pombe
Source: PomBase single-locus phenotype annotations

Genes whose perturbation gives this phenotype (5):
- ase1 (antiparallel microtubule cross-linking factor Ase1): ase1delta (deletion, microscopy) PMID:32502403
- cut6 (acetyl-CoA/biotin carboxylase): cut6-621 (unknown, Not assayed or wild type, microscopy) PMID:8769419
- fas2 (fatty acid synthase alpha subunit Fas2): fas2-H518 (amino_acid_mutation, Not assayed or wild type, microscopy) PMID:8769419
- pim1 (RCC1 family Ran GEF): pim1-d1 (unknown, Not assayed or wild type, microscopy) PMID:19571115
- ptp4 (phosphatidate cytidylyltransferase Ptp4): ptp4delta (deletion, microscopy) PMID:36695178

Phenotype: large and small daughter nuclei, with unequal nuclear envelope distribution
A mitosis phenotype observed in the vegetative growth phase of the life cycle in which chromosomes segregate equally (i.e. normally), but the nuclear envelope is not distributed equally between daughter nuclei. As a result, the nucleus divides unequally to produce one daughter nucleus that is larger than the other.
Identifier: FYPO:0006716
Synonyms: large and small daughter nuclei, with unequal nuclear envelope and equal mitotic sister chromatid segregation; large and small daughter nuclei, with unequal nuclear envelope distribution, during vegetative growth; large and small daughter nuclei, with unequal nuclear envelope partitioning
Parent terms: is a large and small daughter nuclei
